Set: NCI-H1944
Species: Homo sapiens
Database: Enrichr library DepMap CRISPR GeneDependency CellLines 2023
Set type: genes whose CRISPR knockout reduces the fitness of a cancer cell line
Resource: https://depmap.org/

Genes (396):
BAP1, TAFAZZIN, GJA3, COG2, JMJD6, MAFK, EPC1, PYURF, H2BC3, SLC25A26, OR1E2, PTK2, DAXX, RPL6, TRIP13, WAPL, NR4A1, PPP1CC, UFM1, MANF, MBTPS2, BCL9L, NFYA, DPM1, TECR,
ADRM1, LCE2C, ICE2, SQLE, INTS4, DYNC1LI1, HCFC1R1, C18ORF21, BRPF1, C17orf58, CIAO2A, SPAG5, CCND3, KRAS, TUBB4B, PDSS1, POU2F1, CD276, RPL13A, ZNF705B, PSMF1, NFRKB, TAF6L, PPP2R2A, VCF2,
OR10T2, SUPT20H, BRCA1, PTMS, NDUFV1, MED15, COX4I1, FPGS, UBE2J2, ATP5ME, MRPL28, PTP4A1, KDM1A, CUL2, NDUFA6, ZFP36L2, VPS54, TSC22D2, CSH2, ZNF593, CRTC3, XYLT2, TADA2A, REXO1, CHTF18,
NSUN4, UBA5, OR4D9, DICER1, ARMC5, OR2T2, PPP2R5E, LSS, ZNF143, C8orf33, UBE2S, COG4, GOLGA8R, TFAP4, KCNK13, CRTC2, RBM5, PTBP1, EP300, IST1, SHC1, RARS2, DRAP1, H3C4, UAP1,
NDUFB6, SUMO2, COMMD3, E2F3, TLCD1, WAC, DAP, DPPA3, CCDC43, RNF168, GTF2H5, TAF5L, NDUFC1, GML, CLPB, CFDP1, CCDC25, EAF1, NAA35, AIFM1, CCNC, PNKP, ZFC3H1, H3C11, GRAP,
GGNBP2, MIOS, MED19, YEATS2, PSME3, KLF5, PPIH, OR4K1, CNOT7, SLC33A1, COQ2, NDUFB4, KPNA2, THAP5, NPM1, PTDSS1, MRPL14, PPP6R3, NDUFA5, MDM2, KRTAP10-9, COG6, SPATA31A7, HNF1B, TRIR,
IMMT, XRCC2, CLUH, WDR36, MRPL17, EEF1A1, COX11, SRRM2, DDA1, TAF1D, MED25, MRPL19, RHPN1, KRTAP4-3, NUTM2A, CLDN6, TSPYL5, RPL15, NDUFS1, SMARCD1, FAF2, CEP85, YPEL1, ANKRD49, MED16,
CNIH4, USE1, RPL35A, CYC1, SLC25A38, METTL17, KMT2D, MRPL16, SNRPA, TIPRL, SUZ12, MLX, UTP14A, SPNS1, PDE12, IMPDH2, TOR2A, STEEP1, PRRC2C, ARHGEF5, RPS10, CACNB3, CHTF8, SNRNP48, UCHL5,
CTAGE9, RPSA, ATP5PO, XAGE3, OR10A4, COX5B, IWS1, RXRA, KIF2C, PSMG1, IL9R, INHBE, GOLGA6B, DNAJB6, AURKAIP1, MRPL18, ARPC2, MTCH2, SPRR1A, SLC2A1, TMEM276, TRIM61, ANKRD65, NDUFB1, MRPL3,
DUXA, TADA3, RDH10, PIGS, DSTN, NDUFA8, REV3L, STAG1, COP1, AQP7, CAND1, MRPL9, MKRN1, MTX2, CNOT2, COMMD6, NUP35, HAPSTR1, BTAF1, KIF18B, SFR1, ZFAND5, OR4C46, CEBPB, RPL7L1,
RHBDF1, UBE2V1, LST1, CERS2, KCTD10, ADAT3, LLPH, PIK3R4, WASHC3, DPM2, MZF1, SMARCA2, LSM12, FASN, ALDOC, AARS2, CIP2A, MRPL54, MRPL12, H2BC14, RPL23A, KATNB1, DLST, MCMBP, SLC38A2,
TCERG1, CCDC12, RPL36A, FKBP1A, LIG1, LSM14A, TEKT4, CENPX, MRPS35, CAD, CEACAM6, HUS1, DROSHA, SINHCAF, TACC3, MRPL50, DDN, SSX5, FDFT1, COX6B1, RNF41, INTS10, OR8A1, TADA1, EPOP,
CCDC22, SLC39A10, ATP5PF, DPY30, MICOS10, BET1, DIDO1, TIMM8A, SLC25A5, LCE1F, CDK6, TWF1, FDX1, SPTSSA, HNRNPA1L2, HSD17B12, NDE1, NAA30, MDM4, YWHAZ, CTBP2, SCNM1, IFITM2, IGF2BP2, MBTD1,
GPX8, LAMTOR4, ACD, WDR70, ACACA, HSD17B10, MED7, ERBB2, ATP5MC2, H2AC8, SMS, NFE2L2, UXS1, BLTP2, GGT1, RPS2, PTAR1, SOCS3, MIMS1, EHMT2, PHF12, HNRNPA1, LCE3A, NDUFA2, ELF2,
VPS16, WDR48, SMG1, NDUFS2, RPL21, USP17L13, KRT8, PRORP, NDUFS3, COASY, VTI1B, ZZZ3, RAB7A, HAPLN2, MED24, ITGAV, CIT, TADA2B, PPM1G, CHCHD3, SETD1B, MRPS6, FCGR1A, MYO1H, COXFA4,
PUM1, CENPP, NDUFB2, SIGLEC11, LCMT1, PIK3CA, MRPL58, RRN3, OR4N2, BARD1, RRAGA, HSF1, SNRPD3, TNPO1, SPRR1B, PIGH, COMMD8, KRTAP21-1, RHOF, CYP2A13, SEPHS2
